Organism: Homo sapiens
Source: Enrichr library ARCHS4 TFs Coexp
Set type: genes whose expression correlates most with the named gene across public RNA-seq samples
Resource: http://amp.pharm.mssm.edu/archs4

Genes (299):
ACP5, ADAP2, ADGRE4P, ADO, ADPRH, AHRR, APOBEC3G, ARC, ARHGAP10, ARHGAP31, ASAH1, ATF3, ATP13A3, ATP6V1B2, BCL2A1, BHLHE40, BTG2, C1GALT1P1, C3AR1, C5AR1, CAMK1, CAPG, CCL1, CCL13, CCL17,
CCL2, CCL22, CCL24, CCL3, CCL3L3, CCL4, CCL7, CCR1, CCR5, CCRL2, CD163, CD180, CD1A, CD209, CD274, CD300C, CD300LB, CD4, CD40, CD53, CD68, CD80, CD83, CD84, CD86,
CEBPB, CES5AP1, CH507-9B2.1, CHST11, CISH, CLEC5A, CLEC6A, CLEC7A, CMKLR1, COL8A2, CREG1, CREM, CRLF2, CRTAM, CSF1, CSF1R, CSGALNACT2, CSRNP1, CSTB, CTSB, CTSD, CTSH, CTSL, CTSZ, CXCL16,
CXCL3, CXCL8, CYBB, CYP1B1, CYP27A1, DAGLA, DCSTAMP, DOCK10, DOT1L, DUSP2, DUSP5, EBI3, EGR1, EGR3, EGR4, EMILIN2, EMP1, EPOP, FBP1, FCER1G, FCER2, FCGR2B, FCGR2C, FERMT3, FKBP15,
FLVCR2, FNBP1, FNIP2, FPR3, FTL, FURIN, GADD45B, GBP2, GLA, GM2A, GNA13, GPAT3, GPNMB, GPR137B, GPR55, GPR68, GPR84, GRN, HAVCR2, HBEGF, HEXB, HIC1, HIVEP3, HLA-DMB, HLA-DRB1,
HS3ST2, ICAM1, ICOSLG, IFI30, IFNG, IGSF6, IL1B, IL1RN, IL21R, IL3RA, IL4I1, INHBA, INSIG1, IRAK2, IRF4, IRF5, ITGAM, ITGAX, ITGB2, KCNJ5-AS1, KCNK13, KDM6B, KIAA0930, LACC1, LACTB,
LAMP3, LAPTM5, LCP1, LCP2, LGALS9, LHFPL2, LILRB1, LILRB4, LIMK1, LIPA, LONRF3, LPXN, M6PR, MAFB, MAN2B1, MAP3K14, MARCO, MCOLN2, METRNL, MGAT1, MMP12, MMP19, MOB3C, MRC1, MREG,
MS4A4A, MS4A7, MSC, MSR1, MYO9B, NAB2, NCF2, NCKAP1L, NEK6, NFKB1, NFKB2, NFKBID, NFKBIE, NINJ1, NPC1, NPL, NR4A1, NR4A2, NR4A3, NRROS, OLR1, OTUD1, PAICSP5, PDE4A, PGD,
PI4K2A, PIK3AP1, PIK3R5, PIM3, PLA2G7, PLAUR, PLEK, PLEKHO2, PLK3, PLXDC2, PNPLA6, PPAN-P2RY11, PPARD, PPIF, PPM1M, PRDM1, PRKCD, PSAP, PTPN6, PTPRE, RAB20, RAB7B, RAP1A, RAPGEF1, RASSF5,
REL, RELB, RFTN1, RGCC, RP11-404O13.4, RPS6KA1, RUNX3, SAMSN1, SDC2, SEMA7A, SGK1, SH2B3, SIGLEC7, SIGLEC9, SIRPA, SLAMF8, SLC15A3, SLC26A11, SLC27A3, SLC28A3, SLC29A3, SLC31A2, SLC37A2, SLC43A2, SLC43A3,
SLC49A3, SLC6A6, SLC7A11, SLCO2B1, SNX8, SNX9, SOAT1, SPP1, SQOR, SRC, STAT1, STX11, SUSD6, TBC1D2, TDRD6, TFEC, THBD, TICAM1, TIGIT, TM4SF19, TM4SF19-DYNLT2B, TMEM273, TNF, TNFAIP8, TNFRSF14,
TNFRSF1B, TNFRSF4, TNFSF13, TNFSF14, TNFSF15, TNFSF8, TPP1, TRAF1, TRAF3, TREM2, TRPV2, TYROBP, USP12, VDR, VSIG4, WDFY4, WT1, XCL1, ZC3H12A, ZC3H12C, ZFP36L1, ZFYVE16, ZNF267, ZNF366

Gene list: EGR2 human tf ARCHS4 coexpression
